L-glutamate biosynthetic process
Saccharomyces cerevisiae S288C, Gene Ontology annotations

The chemical reactions and pathways resulting in the formation of L-glutamate, the L enantiomer anion of 2-aminopentanedioic acid.

Identifier: GO:0097054
Synonyms: L-glutamate anabolism; L-glutamate biosynthesis; L-glutamate formation; L-glutamate synthesis
Parent terms: is a glutamate metabolic process; is a glutamate family amino acid biosynthetic process; is a dicarboxylic acid biosynthetic process
Aspect: biological process
Evidence codes: IBA biological aspect of ancestor; IDA direct assay; IEA electronic annotation; IEP expression pattern; IGI genetic interaction; IMP mutant phenotype; RCA reviewed computational analysis; TAS traceable author statement

Genes annotated directly (11):
- GDH1 (glutamate dehydrogenase (NADP(+)) GDH1): involved in, IMP PMID:2932370; IMP PMID:2989290; IBA; IEA; 1 more
- GDH3 (glutamate dehydrogenase (NADP(+)) GDH3): involved in, IMP PMID:9287019; IBA; IEA; RCA
- GLN1 (glutamate--ammonia ligase): involved in, RCA
- GLT1 (glutamate synthase (NADH)): involved in, IEP PMID:9657994; IEA; IBA; RCA
- IDH1 (isocitrate dehydrogenase (NAD(+)) IDH1): involved in, TAS PMID:9175438
- IDH2 (isocitrate dehydrogenase (NAD(+)) IDH2): involved in, TAS PMID:9175438
- IDP1 (isocitrate dehydrogenase (NADP(+)) IDP1): involved in, IGI with IDH1 PMID:15574419; RCA
- IDP2 (isocitrate dehydrogenase (NADP(+)) IDP2): involved in, RCA
- IDP3 (isocitrate dehydrogenase (NADP(+)) IDP3): involved in, RCA
- MEU1 (S-methyl-5-thioadenosine phosphorylase): involved in, IMP PMID:8807288
- PUT2 (1-pyrroline-5-carboxylate dehydrogenase): involved in, IDA PMID:4145181
